Fluciclovine
Homo sapiens, Probes & Drugs

Targets (14):
- GRIA1 (glutamate ionotropic receptor AMPA type subunit 1): inhibitor
- GRIA2 (glutamate ionotropic receptor AMPA type subunit 2): inhibitor
- GRIA3 (glutamate ionotropic receptor AMPA type subunit 3): inhibitor
- GRIA4 (glutamate ionotropic receptor AMPA type subunit 4): inhibitor
- GRIN1 (glutamate ionotropic receptor NMDA type subunit 1): inhibitor
- GRIN2A (glutamate ionotropic receptor NMDA type subunit 2A): inhibitor
- GRIN2B (glutamate ionotropic receptor NMDA type subunit 2B): inhibitor
- GRIN2C (glutamate ionotropic receptor NMDA type subunit 2C): inhibitor
- GRIN2D (glutamate ionotropic receptor NMDA type subunit 2D): inhibitor
- GRIN3A (glutamate ionotropic receptor NMDA type subunit 3A): inhibitor
- GRIN3B (glutamate ionotropic receptor NMDA type subunit 3B): inhibitor
- SLC1A5 (solute carrier family 1 member 5): binding agent
- SLC7A3 (solute carrier family 7 member 3): binding agent
- SLC7A7 (solute carrier family 7 member 7): binding agent
